# classic congenital adrenal hyperplasia due to 21-hydroxylase deficiency, salt wasting form

Organism: Homo sapiens
Source: GenCC gene-disease validity submissions

Genes (1):
- CYP21A2 (cytochrome P450 family 21 subfamily A member 2): supportive (autosomal recessive, Orphanet)

Identifier: MONDO:0017839
